# Walker-Warburg syndrome

Organism: Rattus norvegicus
Source: Alliance of Genome Resources disease annotations
Evidence codes: IEA electronic annotation

A congenital muscular dystrophy that is characterized by hypotonia, seizures, severe intellectual and developmental disability, eye abnormalities and early death and has material basis in mutations in multiple genes including POMT1, POMT2, ISPD, FKTN, FKRP, and LARGE1.

Associated genes (9):
- B4gat1 (beta-1,4-glucuronyltransferase 1): implicated via orthology, IEA based on b4gat1 (Dre)
- Pomt2 (protein-O-mannosyltransferase 2): implicated via orthology, IEA based on POMT2 (Hsa), tw (Dme)
- Crppa (CDP-L-ribitol pyrophosphorylase A): implicated via orthology, IEA based on crppa (Dre)
- Fkrp (fukutin related protein): implicated via orthology, IEA based on FKRP (Hsa)
- Fktn (fukutin): implicated via orthology, IEA based on FKTN (Hsa)
- Rxylt1 (ribitol xylosyltransferase 1): implicated via orthology, IEA based on rxylt1 (Dre)
- Pomgnt1 (protein O-linked mannose N-acetylglucosaminyltransferase 1 (beta 1,2-)): implicated via orthology, IEA based on POMGNT1 (Hsa), Pomgnt1 (Mmu)
- Pomt1 (protein-O-mannosyltransferase 1): implicated via orthology, IEA based on PMT4 (Sce), POMT1 (Hsa), rt (Dme)
- Col4a1 (collagen type IV alpha 1 chain): implicated via orthology, IEA based on Col4a1 (Mmu)

Further genes annotated to more specific terms (6):
Dag1 Gmppb Pomgnt2 Pomk B3galnt2 Large1

Identifier: DOID:0050560
Synonyms: alpha dystroglycanopathies; Chemke syndrome; MEB (Muscle-Eye-Brain) Syndrome; Muscle Eye Brain Disease; Muscle-Eye-Brain Diseases; Muscular Dystrophy, Limb-Girdle, Autosomal Recessive, With Mental Retardation
Parent terms: is a congenital muscular dystrophy; is a autosomal recessive disease; is a syndrome; is a Hereditary Eye Diseases; is a Cobblestone Lissencephaly
Child terms with annotated genes: congenital muscular dystrophy-dystroglycanopathy type A (14)
